Organism: Xenopus laevis
Source: Gene Ontology annotations
Aspect: molecular function
Evidence codes: IEA electronic annotation; ISS sequence or structural similarity

Genes annotated directly (2):
- cptp.L (ceramide-1-phosphate transfer protein L homeolog): enables, ISS
- prkci.L (protein kinase C iota L homeolog): enables, ISS

Genes annotated directly: enables, IEA (24):
unc13c.L, picalm.L, sytl4.S, sptbn4.L, rasa4.S, arhgap9.L, rasa4.L, sptb.L, hip1.L, sytl5.S, sptbn2.L, sytl4.L, sytl5.L, sptbn1.L, hip1.S, psd.S, hip1r.L, snap91.L, picalm.S, rasa2.L, pitpnc1.L, picalml.S, hip1r.S, snap91.S

Further genes annotated to more specific terms (80):
- wipi1.L (WD repeat domain, phosphoinositide interacting 1 L homeolog)
- phlda2.L (pleckstrin homology-like domain, family A, member 2 L homeolog)
- vps36.L (vacuolar protein sorting 36 homolog L homeolog)
- golph3.S (golgi phosphoprotein 3 (coat-protein) S homeolog)
- golph3.L (golgi phosphoprotein 3 (coat-protein) L homeolog)
- clvs1.L (clavesin 1 L homeolog)
- anxa3.S (annexin A3 S homeolog)
- cpne8.L (copine VIII L homeolog)
- snx27.S (sorting nexin family member 27 S homeolog)
- anxa1.3.S (annexin A1 gene 3 S homeolog)
- cpne4.S (copine IV S homeolog)
- anxa3.L (annexin A3 L homeolog)
- anxa6.S (annexin A6 S homeolog)
- nme3.L (NME/NM23 nucleoside diphosphate kinase 3 L homeolog)
- rag2.S (recombination activating gene 2 S homeolog)
- dennd1a.S (DENN domain containing 1A S homeolog)
- amer2.S (APC membrane recruitment protein 2 S homeolog)
- arhgap32.L (Rho GTPase activating protein 32 L homeolog)
- sap30l.S (SAP30-like S homeolog)
- zfyve9.S (zinc finger FYVE-type containing 9 S homeolog)
- arfip1.S (ARF interacting protein 1 S homeolog)
- cpne1.S (copine I S homeolog)
- wipi2.L (WD repeat domain, phosphoinositide interacting 2 L homeolog)
- plekhn1.L (pleckstrin homology domain containing N1 L homeolog)
- sap30l.L (SAP30-like L homeolog)
- arap3.L (ArfGAP with RhoGAP domain, ankyrin repeat and PH domain 3 L homeolog)
- golph3l.S (golgi phosphoprotein 3-like S homeolog)
- wdr45b.S (WD repeat domain 45B S homeolog)
- cpne3.S (copine III S homeolog)
- anxa6.L (annexin A6 L homeolog)
- anxa2.S (annexin A2 S homeolog)
- arfip2.L (ARF interacting protein 2 L homeolog)
- anxa1.S (annexin A1 gene 1 S homeolog)
- anxa1.2.L (annexin A1 gene 2 L homeolog)
- cpne2.S (copine II S homeolog)
- kcnq1.L (potassium channel, voltage gated KQT-like subfamily Q, member 1 L homeolog)
- anxa4.L (annexin A4 L homeolog)
- anxa1.L (annexin A1 gene 1 L homeolog)
- zfyve26.L (zinc finger FYVE-type containing 26 L homeolog)
- cpne8.S (copine VIII S homeolog)
- anxa7.L (annexin A7 L homeolog)
- arhgap32.S (Rho GTPase activating protein 32 S homeolog)
- anxa10.S (annexin A10 S homeolog)
- esyt2.S (extended synaptotagmin-like protein 2 S homeolog)
- anxa1.2.S (annexin A1 gene 2 S homeolog)
- anxa13.L (annexin A13 L homeolog)
- wipi1.S (WD repeat domain, phosphoinositide interacting 1 S homeolog)
- plekhn1.S (pleckstrin homology domain containing N1 S homeolog)
- zfyve1.S (zinc finger FYVE-type containing 1 S homeolog)
- uqcc3.L (ubiquinol-cytochrome c reductase complex assembly factor 3 L homeolog)
- phlda1.L (pleckstrin homology-like domain, family A, member 1 L homeolog)
- anxa5.S (annexin A5 S homeolog)
- pacsin2.S (protein kinase C and casein kinase substrate in neurons 2 S homeolog)
- exoc7.L (exocyst complex component 7 L homeolog)
- zfyve9.L (zinc finger FYVE-type containing 9 L homeolog)
- anxa4.S (annexin A4 S homeolog)
- snx3.S (sorting nexin 3 S homeolog)
- zfyve16.L (zinc finger FYVE-type containing 16 L homeolog)
- arfip1.L (ARF interacting protein 1 L homeolog)
- anxa2.L (annexin A2 L homeolog)
- anxa5.L (annexin A5 L homeolog)
- anxa11.L (annexin A11 L homeolog)
- nme3.S (NME/NM23 nucleoside diphosphate kinase 3 S homeolog)
- cpne7.S (copine VII S homeolog)
- golph3l.L (golgi phosphoprotein 3-like L homeolog)
- anxa9.L (annexin A9 L homeolog)
- anxa13.S (annexin A13 S homeolog)
- snx27.L (sorting nexin family member 27 L homeolog)
- spata18b.S (spermatogenesis associated 18b S homeolog)
- trim72.L (tripartite motif containing 72, E3 ubiquitin protein ligase L homeolog)
- arfgap1l.S (arf-GAP with Rho-GAP domain, ANK repeat and PH domain-containing protein 1-like S homeolog)
- snx3.L (sorting nexin 3 L homeolog)
- cpne1.L (copine I L homeolog)
- syt7.L (synaptotagmin 7 L homeolog)
- mapkap1.L (MAPK associated protein 1 L homeolog)
- anxa11.S (annexin A11 S homeolog)
- esyt2.L (extended synaptotagmin-like protein 2 L homeolog)
- snx14.L (sorting nexin 14 L homeolog)
- wdr45.S (WD repeat domain 45 S homeolog)
- cpne3.L (copine III L homeolog)

GO term: phospholipid binding
Binding to a phospholipid, a class of lipids containing phosphoric acid as a mono- or diester.
Identifier: GO:0005543
Parent terms: is a lipid binding
Child terms with annotated genes: phosphatidylserine binding (1); calcium-dependent phospholipid binding (32); 1-phosphatidylinositol binding (9); phosphatidylethanolamine binding (2); phosphatidylcholine binding (2); phosphatidic acid binding (4); phosphatidylglycerol binding (4); phosphatidylinositol phosphate binding (34); ceramide 1-phosphate binding (1)
